Curated Gene Ontology annotations of one organism
Evidence codes: ISS sequence or structural similarity

G protein-coupled opsin signaling pathway (biological process, GO:0016056)
- rho (Rhodopsin): involved in, ISS

absorption of visible light (biological process, GO:0016038)
- rho: involved in, ISS

transducin-mediated opsin signaling pathway (biological process, GO:0141190)
- rho: involved in, ISS

11-cis retinal binding (molecular function, GO:0005502)
- rho: enables, ISS

G protein-coupled photoreceptor activity (molecular function, GO:0008020)
- rho: enables, ISS

membrane (cellular component, GO:0016020)
- rho: located in, ISS

photoreceptor disc membrane (cellular component, GO:0097381)
- rho: located in, ISS

plasma membrane (cellular component, GO:0005886)
- rho: located in, ISS

Organism: Sargocentron tiere
